PD128990
Homo sapiens, Probes & Drugs

Targets (4):
- DRD1 (dopamine receptor D1): biochemical pActivity 6.98
- HTR1A (5-hydroxytryptamine receptor 1A): biochemical pActivity 5.92
- DRD2 (dopamine receptor D2): biochemical pActivity 6.98
- ADRA2A (adrenoceptor alpha 2A): biochemical pActivity 6.25
